protein linear polyubiquitination (GO:0097039)
Mus musculus, miEAA, GO Annotations indirect mature

microRNAs (1):
- mmu-miR-297a-5p
